# dihydroergotamine

Organism: Homo sapiens
Source: DSigDB
Evidence: approved drug, PubChem bioassay activity

Targets (21):
- SLC47A2 (solute carrier family 47 member 2): IC50 12.6 uM
- HTR1B (5-hydroxytryptamine receptor 1B)
- HTR1E (5-hydroxytryptamine receptor 1E)
- ADRA2C (adrenoceptor alpha 2C): IC50 0.01 uM
- DRD1 (dopamine receptor D1): Potency 0.082 uM; IC50 2.395 uM; Potency 8.9125 uM
- ADRA2A (adrenoceptor alpha 2A): IC50 0.00103 uM
- DRD2 (dopamine receptor D2): IC50 0.00888 uM
- CYP3A4 (cytochrome P450 family 3 subfamily A member 4): IC50 5.0 uM
- SLC22A2 (solute carrier family 22 member 2): IC50 49.9 uM
- HTR2A (5-hydroxytryptamine receptor 2A): IC50 0.00796 uM
- HTR7 (5-hydroxytryptamine receptor 7)
- HTR1F (5-hydroxytryptamine receptor 1F)
- HTR2B (5-hydroxytryptamine receptor 2B): IC50 0.0068 uM
- SLC47A1 (solute carrier family 47 member 1): IC50 2.8 uM
- ADRA2B (adrenoceptor alpha 2B): IC50 0.00387 uM
- DRD3 (dopamine receptor D3): IC50 0.00534 uM
- ADRA1D (adrenoceptor alpha 1D): IC50 0.029 uM
- HTR6 (5-hydroxytryptamine receptor 6): IC50 0.0032 uM
- HTR1D (5-hydroxytryptamine receptor 1D)
- AR (androgen receptor): Ratio Potency (uM) 9.52052 uM
- HTR2C (5-hydroxytryptamine receptor 2C): IC50 0.09 uM
